ligase activity, forming phosphoric ester bonds
Gallus gallus, Gene Ontology annotations

Catalysis of the joining of two molecules, or two groups within a single molecule, via a phosphoric ester bond, with the concomitant hydrolysis of the diphosphate bond in ATP or a similar triphosphate.

Identifier: GO:0016886
Parent terms: is a ligase activity
Child terms with annotated genes: DNA ligase activity (4); RNA-3'-phosphate cyclase activity (1); RNA ligase activity (3); peptide lactyltransferase (ATP-dependent) activity (1)
Aspect: molecular function
Evidence codes: IEA electronic annotation

Genes annotated directly (1):
- RTCB (RNA 2',3'-cyclic phosphate and 5'-OH ligase): enables, IEA

Further genes annotated to more specific terms (8):
AARS2, LIG1, LIG3, LIG4, LOXL4, RLIG1, RTCA, ZBTB8OS
